CDP-diacylglycerol biosynthetic process
Xenopus tropicalis, Gene Ontology annotations

The chemical reactions and pathways resulting in the formation of CDP-diacylglycerol, CDP-1,2-diacylglycerol, a substance composed of diacylglycerol in glycosidic linkage with cytidine diphosphate.

Identifier: GO:0016024
Synonyms: CDP-diacylglycerol anabolism; CDP-diacylglycerol biosynthesis; CDP-diacylglycerol formation; CDP-diacylglycerol synthesis
Parent terms: is a CDP-diacylglycerol metabolic process; is a glycerophospholipid biosynthetic process
Aspect: biological process
Evidence codes: IBA biological aspect of ancestor; IEA electronic annotation

Genes annotated directly (4):
- cds1 (CDP-diacylglycerol synthase 1): acts upstream of or within, IEA | involved in, IBA
- cds2 (CDP-diacylglycerol synthase 2): acts upstream of or within, IEA | involved in, IBA
- gpam (glycerol-3-phosphate acyltransferase, mitochondrial): acts upstream of or within, IEA
- tamm41 (TAM41 mitochondrial translocator assembly and maintenance homolog): acts upstream of or within, IEA | involved in, IBA
